Charcot-Marie-Tooth disease type 4K
Rattus norvegicus, Alliance of Genome Resources disease annotations

A Charcot-Marie-Tooth disease type 4 that has material basis in homozygous or compound heterozygous mutation in the SURF1 gene on chromosome 9q34.

Identifier: DOID:0110187
Synonyms: autosomal recessive Charcot-Marie-Tooth disease type 4K; CHARCOT-MARIE-TOOTH DISEASE, DEMYELINATING, AUTOSOMAL RECESSIVE, TYPE 4K; Charcot-Marie-Tooth disease, demyelinating, type 4K; CHARCOT-MARIE-TOOTH NEUROPATHY, DEMYELINATING, AUTOSOMAL RECESSIVE, TYPE 4K; CMT4K; SURF1-related Charcot-Marie-Tooth disease type 4
Parent terms: is a Charcot-Marie-Tooth disease type 4; is a autosomal recessive disease
Evidence codes: IEA electronic annotation

Associated genes (1):
- Surf1 (SURF1, cytochrome c oxidase assembly factor): implicated via orthology, IEA based on SURF1 (Hsa)
